Organism: Xenopus laevis
Source: Gene Ontology annotations
Aspect: biological process
Evidence codes: ISS sequence or structural similarity

Genes annotated directly (1):
- terf2ip.L (TERF2 interacting protein L homeolog): acts upstream of or within, ISS

GO term: negative regulation of DNA recombination at telomere
Any process that stops, prevents, or reduces the frequency, rate or extent of genetic recombination within the telomere.
Identifier: GO:0048239
Synonyms: down regulation of telomeric recombination at telomere; down-regulation of telomeric recombination at telomere; downregulation of telomeric recombination at telomere; negative regulation of telomeric recombination at telomere; suppression of telomeric recombination at telomere
Parent terms: is a negative regulation of DNA recombination; is a regulation of DNA recombination at telomere
